Organism: Candida tropicalis MYA-3404
Source: Gene Ontology annotations
Aspect: biological process
Evidence codes: IEA electronic annotation

Genes annotated directly (1):
- MMS21 (SUMO ligase): acts upstream of or within, IEA

GO term: positive regulation of maintenance of mitotic sister chromatid cohesion
Any process that increases the extent to which the association between sister chromatids of a replicated chromosome is maintained during a mitotic cell cycle.
Identifier: GO:0034184
Parent terms: is a positive regulation of maintenance of sister chromatid cohesion; is a regulation of maintenance of mitotic sister chromatid cohesion
Regulates: positively regulates maintenance of mitotic sister chromatid cohesion
